# regulation of calcium ion transmembrane transporter activity

Organism: Homo sapiens
Source: Harmonizome dataset GO Biological Process Annotations
Set type: biological process
Association: gene-biological process associations from curated gene annotations
Measurement: association by literature curation

Any process that modulates the frequency, rate or extent of calcium ion transmembrane transporter activity. (Gene Ontology, GO_1901019)

Genes (54):
- ADRA2A (adrenoceptor alpha 2A)
- AHNAK (AHNAK nucleoprotein)
- AKAP6 (A-kinase anchoring protein 6)
- ANK2 (ankyrin 2)
- ATP1A2 (ATPase Na+/K+ transporting subunit alpha 2)
- ATP1B1 (ATPase Na+/K+ transporting subunit beta 1)
- CABP1 (calcium binding protein 1)
- CACNB1 (calcium voltage-gated channel auxiliary subunit beta 1)
- CACNB2 (calcium voltage-gated channel auxiliary subunit beta 2)
- CACNB3 (calcium voltage-gated channel auxiliary subunit beta 3)
- CACNB4 (calcium voltage-gated channel auxiliary subunit beta 4)
- CAMK2D (calcium/calmodulin dependent protein kinase II delta)
- CASQ2 (calsequestrin 2)
- CAV3 (caveolin 3)
- CLIC2 (CLIC family member 2)
- CRACR2A (calcium release activated channel regulator 2A)
- CRHR1 (corticotropin releasing hormone receptor 1)
- DMD (dystrophin)
- DRD2 (dopamine receptor D2)
- DRD4 (dopamine receptor D4)
- FKBP1A (FKBP prolyl isomerase 1A)
- FKBP1B (FKBP prolyl isomerase 1B)
- GNB5 (G protein subunit beta 5)
- GSTM2 (glutathione S-transferase mu 2)
- GSTO1 (glutathione S-transferase omega 1)
- HAP1 (huntingtin associated protein 1)
- HRC (histidine rich calcium binding protein)
- HTT (huntingtin)
- JPH1 (junctophilin 1)
- JPH2 (junctophilin 2)
- JPH3 (junctophilin 3)
- JPH4 (junctophilin 4)
- JSRP1 (junctional sarcoplasmic reticulum protein 1)
- MYO5A (myosin VA)
- NKX2-5 (NK2 homeobox 5)
- NOS1 (nitric oxide synthase 1)
- NOS1AP (nitric oxide synthase 1 adaptor protein)
- NPPA (natriuretic peptide A)
- PDE4B (phosphodiesterase 4B)
- PDE4D (phosphodiesterase 4D)
- PKD2 (polycystin 2, transient receptor potential cation channel)
- PLA2G6 (phospholipase A2 group VI)
- PLCG2 (phospholipase C gamma 2)
- PLN (phospholamban)
- PRKACA (protein kinase cAMP-activated catalytic subunit alpha)
- RYR2 (ryanodine receptor 2)
- S100A1 (S100 calcium binding protein A1)
- SLC9A1 (solute carrier family 9 member A1)
- SLN (sarcolipin)
- SRI (sorcin)
- STIM1 (stromal interaction molecule 1)
- STIM2 (stromal interaction molecule 2)
- TLR9 (toll like receptor 9)
- TRDN (triadin)

Link: http://amigo.geneontology.org/amigo/term/GO:1901019
